Organism: Homo sapiens
Source: Harmonizome dataset GeneRIF Biological Term Annotations
Set type: biological term
Association: gene-biological term associations from literature-supported statements describing functions of genes
Measurement: association by literature curation

Genes (14):
CHRNA7, FOXO1, GNAS, ID1, ID3, MC4R, MIR30A, MIR30B, MIR30C1, MUC15, SELL, SERPINE1, THBS2, TNFRSF11B

Gene list: p0009
